MCM2 (Homo sapiens): relations recorded in curated interaction databases (part 1 of 2)

MCM2 interacts with ABCE1 (BioGRID) [PMID 25963833]; ABCF1 (BioGRID) [PMID 25963833]; ABHD14B (BioGRID) [PMID 25963833]; ACACA (BioGRID) [PMID 35831314]; ACADVL (BioGRID) [PMID 25963833]; ACBD3 (BioGRID) [PMID 35831314]; ACLY (BioGRID) [PMID 22863883]; ACOX1 (BioGRID) [PMID 25963833]; ACP1 (BioGRID) [PMID 25963833]; ACSL3 (BioGRID) [PMID 25963833]; ACTA1 (BioGRID) [PMID 25963833]; ACTA2 (BioGRID) [PMID 25963833]; ACTBL2 (BioGRID) [PMID 25963833]; ACTC1 (BioGRID) [PMID 25963833]; ACTG1 (BioGRID) [PMID 25963833]; ACTG2 (BioGRID) [PMID 25963833]; ACTN1 (BioGRID) [PMID 25963833]; ACTN4 (BioGRID) [PMID 25963833]; ACTR3 (BioGRID) [PMID 25963833]; ACTR3B (BioGRID) [PMID 25963833]; ADA (BioGRID) [PMID 25963833]; ADSL (BioGRID) [PMID 25963833]; AGO1 (BioGRID) [PMID 25963833]; AGPS (BioGRID) [PMID 25963833]; AHCY (BioGRID) [PMID 25963833].
MCM2 interacts with AHNAK (BioGRID) [PMID 25963833]; AHSA1 (BioGRID) [PMID 26693507]; AIRE (BioGRID) [PMID 20085707]; AKAP8 (IntAct/BioGRID/HPRD) [PMID 12740381]; ALDH1A3 (BioGRID) [PMID 25963833]; ALDOA (BioGRID) [PMID 25963833]; ALDOC (BioGRID) [PMID 25963833]; ANK3 (IntAct/BioGRID) [PMID 25963833, 27173435]; ANXA1 (BioGRID) [PMID 25963833]; ANXA2 (BioGRID) [PMID 25963833]; AP2A1 (BioGRID) [PMID 25963833]; AP2A2 (BioGRID) [PMID 25963833]; AP2B1 (BioGRID) [PMID 25963833]; APEX1 (IntAct) [PMID 20808282]; APOBEC3C (BioGRID) [PMID 25963833]; APP (BioGRID) [PMID 21832049]; AR (BioGRID) [PMID 32814769]; ARCN1 (BioGRID) [PMID 25963833, 35831314]; ARF4 (BioGRID) [PMID 25963833]; ARG1 (BioGRID) [PMID 25963833]; ARHGAP24 (BioGRID) [PMID 36168627]; ARPC4 (BioGRID) [PMID 25963833]; ASF1A (IntAct/DIP/BioGRID) [PMID 22407294, 23602572, 24981860, 25963833, 26167883, 28514442 and 2 more]; ASF1B (IntAct/DIP/BioGRID) [PMID 20227376, 24981860, 25963833, 26167883, 26527279, 28514442 and 1 more]; ASPRV1 (BioGRID) [PMID 25963833].
MCM2 interacts with ATAD3A (BioGRID) [PMID 25963833]; ATAD3C (BioGRID) [PMID 25963833]; ATF1 (BioGRID) [PMID 25963833]; ATG2B (IntAct/BioGRID) [PMID 27173435]; ATM (BioGRID) [PMID 15210935]; ATP5F1A (BioGRID) [PMID 25963833]; ATP5F1B (BioGRID) [PMID 25963833]; ATP5F1C (BioGRID) [PMID 25963833]; ATP5MF (BioGRID) [PMID 25963833]; ATP5PB (BioGRID) [PMID 25963833]; ATP5PO (BioGRID) [PMID 25963833]; ATR (BioGRID) [PMID 15210935]; ATRIP (BioGRID) [PMID 21775519, 29442041]; ATRX (BioGRID) [PMID 34162889]; ATXN7 (IntAct) [PMID 20634802]; AZGP1 (BioGRID) [PMID 25963833]; B2M (IntAct) [PMID 17932485]; BAG2 (BioGRID) [PMID 25963833]; BAG4 (BioGRID) [PMID 25963833]; BAP1 (BioGRID) [PMID 35446349]; BCR (IntAct/BioGRID) [PMID 27173435]; BIRC3 (BioGRID) [PMID 30948266]; BLMH (BioGRID) [PMID 25963833]; BMAL2 (BioGRID) [PMID 25963833]; BOLA2 (BioGRID) [PMID 25963833].
MCM2 interacts with BOLA2B (BioGRID) [PMID 25963833]; BRCA1 (BioGRID) [PMID 26831064]; BRCC3 (IntAct/BioGRID) [PMID 19615732]; BRD4 (BioGRID) [PMID 31239290, 32416067]; BRDT (BioGRID) [PMID 25963833]; BUB3 (BioGRID) [PMID 25963833]; C1QBP (BioGRID) [PMID 25963833, 35831314]; C4A (BioGRID) [PMID 25963833]; C4B (BioGRID) [PMID 25963833]; C4B_2 (BioGRID) [PMID 25963833]; C8orf82 (BioGRID) [PMID 25963833]; CABIN1 (BioGRID) [PMID 24981860]; CAD (BioGRID) [PMID 25963833]; CALM1 (BioGRID) [PMID 25963833]; CALM2 (BioGRID) [PMID 25963833]; CALM3 (BioGRID) [PMID 25963833]; CALML5 (BioGRID) [PMID 25963833]; CALR (BioGRID) [PMID 25963833]; CALU (BioGRID) [PMID 25963833]; CAND1 (IntAct/BioGRID) [PMID 21145461]; CAP1 (BioGRID) [PMID 22863883, 25963833]; CAPN1 (BioGRID) [PMID 25963833]; CAPZA1 (BioGRID) [PMID 25963833]; CAPZA2 (BioGRID) [PMID 25963833]; CAPZB (BioGRID) [PMID 25963833, 35271311].
MCM2 interacts with CARHSP1 (BioGRID) [PMID 25963833]; CASP14 (BioGRID) [PMID 25963833]; CAT (BioGRID) [PMID 25963833]; CBX3 (BioGRID) [PMID 25963833]; CCDC8 (BioGRID) [PMID 24711643]; CCL2 (BioGRID) [PMID 21383955]; CCNA1 (IntAct) [PMID 17353931]; CCNB2 (BIND/IntAct/BioGRID/HPRD) [PMID 15232106]; CCNC (BioGRID) [PMID 12392551]; CCND1 (BioGRID) [PMID 12519773]; CCNF (BioGRID) [PMID 36114006]; CCT2 (BioGRID) [PMID 25963833]; CCT3 (BioGRID) [PMID 25963833]; CCT4 (BioGRID) [PMID 25963833]; CCT5 (BioGRID) [PMID 25963833]; CCT6A (BioGRID) [PMID 25963833]; CCT6B (BioGRID) [PMID 25963833]; CCT7 (BioGRID) [PMID 25963833]; CCT8 (BioGRID) [PMID 25963833]; CDA (BioGRID) [PMID 25963833]; CDAN1 (BioGRID) [PMID 24981860]; CDC42 (BioGRID) [PMID 25963833]; CDC45 (IntAct/DIP/BioGRID) [PMID 19805216, 21149733, 22374673, 23364835, 26167883, 30392930]; CDC6 (BIND/IntAct/BioGRID/HPRD) [PMID 15232106, 23405012]; CDC7 (IntAct/BioGRID) [PMID 10846177, 12614612, 16446360, 16826239, 16899510, 17927916 and 5 more].
MCM2 interacts with CDK1 (BioGRID) [PMID 9642275]; CDK11A (IntAct/BioGRID) [PMID 27173435]; CDK19 (IntAct/BioGRID) [PMID 32707033]; CDK2 (BioGRID) [PMID 16446360, 21319273]; CDK4 (BIND/IntAct/BioGRID/HPRD) [PMID 15232106]; CDK6 (BIND/IntAct/BioGRID/HPRD) [PMID 15232106]; CDKN2A (BIND/IntAct/BioGRID/HPRD) [PMID 15232106]; CDT1 (BioGRID) [PMID 21930785, 34599168]; CENPA (IntAct/DIP) [PMID 26167883]; CFAP418 (BioGRID) [PMID 25963833]; CFL1 (BioGRID) [PMID 25963833]; CFTR (IntAct/BioGRID) [PMID 26618866, 36012204]; CHAF1A (DIP) [PMID 26167883]; CHAF1B (DIP) [PMID 26167883]; CHD3 (BioGRID) [PMID 25963833]; CHEK1 (BioGRID) [PMID 25049228]; CHFR (BioGRID) [PMID 19182791]; CHMP1A (BioGRID) [PMID 25963833]; CHORDC1 (BioGRID) [PMID 25963833]; CIAO2B (BioGRID) [PMID 25963833]; CKAP4 (BioGRID) [PMID 25963833]; CLPB (BioGRID) [PMID 25963833]; CLPX (BioGRID) [PMID 25963833]; CLSPN (BioGRID) [PMID 23598722, 33961781]; CLTC (BioGRID) [PMID 25963833].
MCM2 interacts with CLU (BioGRID) [PMID 25963833]; CMYA5 (BioGRID) [PMID 25963833]; CNOT4 (BioGRID) [PMID 25963833]; CNP (BioGRID) [PMID 25963833]; COL8A1 (BioGRID) [PMID 25963833]; COPB2 (BioGRID) [PMID 35831314]; COPG1 (BioGRID) [PMID 25963833]; COPG2 (BioGRID) [PMID 25963833]; COTL1 (BioGRID) [PMID 25963833]; CPNE2 (BioGRID) [PMID 25963833]; CPNE3 (BioGRID) [PMID 25963833]; CPNE4 (BioGRID) [PMID 25963833]; CPNE6 (BioGRID) [PMID 25963833]; CPNE7 (BioGRID) [PMID 25963833]; CPNE8 (BioGRID) [PMID 25963833]; CPNE9 (BioGRID) [PMID 25963833]; CPOX (BioGRID) [PMID 25963833]; CPPED1 (BioGRID) [PMID 25963833]; CPSF1 (HPRD) [PMID 12392551]; CPSF7 (BioGRID) [PMID 22939629]; CRKL (BioGRID) [PMID 25963833]; CRTC3 (BioGRID) [PMID 25963833]; CS (BioGRID) [PMID 25963833]; CSAG2 (IntAct) [PMID 32761762]; CSAG3 (IntAct) [PMID 32761762].
MCM2 interacts with CSE1L (BioGRID) [PMID 25963833]; CSK (BioGRID) [PMID 25963833]; CSNK2A1 (IntAct/BioGRID) [PMID 22113938]; CSRP2 (BioGRID) [PMID 25963833]; CSTA (BioGRID) [PMID 25963833]; CSTB (BioGRID) [PMID 25963833]; CTNNA1 (BioGRID) [PMID 25963833]; CTNNA2 (BioGRID) [PMID 25963833]; CTNNB1 (BioGRID) [PMID 25963833]; CTNND1 (BioGRID) [PMID 25963833]; CTNND2 (BioGRID) [PMID 25963833]; CTPS1 (BioGRID) [PMID 25963833]; CUL4A (BioGRID) [PMID 25963833]; CUL4B (BioGRID) [PMID 25963833]; CYP1A1 (BioGRID) [PMID 26186194]; DARS1 (BioGRID) [PMID 25963833]; DBF4 (BioGRID) [PMID 10846177, 12614612, 18286467, 22540012]; DBNL (BioGRID) [PMID 35831314]; DCAKD (BioGRID) [PMID 25963833]; DCD (BioGRID) [PMID 25963833]; DCLK1 (IntAct/BioGRID) [PMID 32707033]; DCP1B (BioGRID) [PMID 25963833]; DDA1 (IntAct/BioGRID) [PMID 20562859]; DDOST (BioGRID) [PMID 25963833]; DDX1 (BioGRID) [PMID 25963833].
MCM2 interacts with DDX17 (BioGRID) [PMID 25963833]; DDX21 (BioGRID) [PMID 25963833]; DDX3X (BioGRID) [PMID 25963833]; DDX3Y (BioGRID) [PMID 25963833]; DDX5 (BioGRID) [PMID 25963833]; DDX6 (BioGRID) [PMID 25963833]; DERL1 (BioGRID) [PMID 25963833]; DHRS2 (BioGRID) [PMID 25963833]; DHX15 (BioGRID) [PMID 25963833]; DHX32 (BioGRID) [PMID 25963833]; DHX9 (BioGRID) [PMID 25963833]; DMD (BioGRID) [PMID 25963833]; DNAJA1 (BioGRID) [PMID 25963833]; DNAJA2 (BioGRID) [PMID 25963833]; DNAJC10 (BioGRID) [PMID 25963833]; DNAJC7 (BioGRID) [PMID 25963833]; DNAJC9 (BioGRID) [PMID 35271311]; DNPEP (BioGRID) [PMID 25963833]; DOCK2 (BioGRID) [PMID 25963833]; DONSON (IntAct/BioGRID) [PMID 28191891, 32769987]; DPM1 (BioGRID) [PMID 25963833]; DPPA4 (BioGRID) [PMID 26687479]; DPYSL2 (BioGRID) [PMID 25963833]; DPYSL3 (BioGRID) [PMID 25963833]; DSC1 (BioGRID) [PMID 25963833].
MCM2 interacts with DSC3 (BioGRID) [PMID 25963833]; DSG1 (BioGRID) [PMID 25963833]; DSP (BioGRID) [PMID 25963833]; DST (BioGRID) [PMID 25963833]; DSTN (BioGRID) [PMID 25963833]; DTX2 (BioGRID) [PMID 25963833]; DUSP28 (BioGRID) [PMID 28675297]; DUT (BioGRID) [PMID 25963833]; DYNC1H1 (BioGRID) [PMID 25963833]; DYNLL1 (BioGRID) [PMID 25963833]; DYNLL2 (BioGRID) [PMID 25963833]; E2F4 (BioGRID) [PMID 35253629]; EEF1A1 (IntAct/BioGRID) [PMID 20808282, 25963833]; EEF1A2 (BioGRID) [PMID 25963833]; EEF1B2 (BioGRID) [PMID 25963833]; EEF1D (BioGRID) [PMID 25963833]; EEF1E1 (BioGRID) [PMID 25963833]; EEF1G (BioGRID) [PMID 25963833]; EEF2 (IntAct/BioGRID) [PMID 20808282, 25963833]; EFTUD2 (BioGRID) [PMID 28515276]; EHD4 (BioGRID) [PMID 25963833]; EIF2AK2 (BioGRID) [PMID 25963833]; EIF3B (BioGRID) [PMID 25963833]; EIF3C (BioGRID) [PMID 25963833]; EIF3CL (BioGRID) [PMID 25963833].
MCM2 interacts with EIF3D (BioGRID) [PMID 25963833]; EIF3F (BioGRID) [PMID 25963833]; EIF3L (BioGRID) [PMID 25963833]; EIF4A1 (BioGRID) [PMID 25963833]; EIF4A2 (BioGRID) [PMID 25963833]; EIF4G1 (BioGRID) [PMID 25963833]; EIF4G2 (BioGRID) [PMID 25963833]; EIF5A (BioGRID) [PMID 25963833]; ELL (IntAct/BioGRID) [PMID 19819239]; ELOB (BioGRID) [PMID 25963833]; ELP1 (BioGRID) [PMID 35831314]; EMD (BioGRID) [PMID 17620012]; ENO1 (BioGRID) [PMID 25963833]; EP300 (IntAct/BioGRID) [PMID 16415179, 20808282, 30110629, 33742100]; EPPK1 (BioGRID) [PMID 25963833]; EPS15L1 (IntAct/BioGRID) [PMID 27173435]; ERP44 (BioGRID) [PMID 25963833]; ESCO2 (BioGRID) [PMID 30100344]; ESR1 (IntAct) [PMID 25604459]; ESR2 (IntAct/BioGRID) [PMID 25604459, 29509190]; EWSR1 (BioGRID) [PMID 25963833]; EZH2 (BioGRID) [PMID 27634302, 36517590]; EZR (BioGRID) [PMID 25963833]; FABP5 (BioGRID) [PMID 25963833]; FAF2 (IntAct/BioGRID) [PMID 22119785].
MCM2 interacts with FAM168A (BioGRID) [PMID 25963833]; FAM81A (BioGRID) [PMID 25963833]; FAM98A (BioGRID) [PMID 25963833]; FAM98B (BioGRID) [PMID 25963833]; FANCD2 (BioGRID) [PMID 23993743, 24658369, 31180492]; FANCI (BioGRID) [PMID 25843623]; FANCM (IntAct) [PMID 32769987]; FARSA (BioGRID) [PMID 25963833]; FARSB (BioGRID) [PMID 25963833]; FASN (BioGRID) [PMID 25963833]; FASTKD2 (BioGRID) [PMID 25963833]; FBL (BioGRID) [PMID 25963833]; FBXO28 (BioGRID) [PMID 25963833]; FBXO3 (BioGRID) [PMID 25963833]; FBXO7 (BioGRID) [PMID 27503909]; FBXW7 (BioGRID) [PMID 33658012]; FHL2 (BioGRID) [PMID 25963833]; FKBP15 (BioGRID) [PMID 25963833]; FKBP1A (BioGRID) [PMID 25963833]; FKBP4 (BioGRID) [PMID 25963833]; FKBP5 (BioGRID) [PMID 35271311]; FLNA (BioGRID) [PMID 25963833]; FLNB (BioGRID) [PMID 25963833]; FLNC (BioGRID) [PMID 25963833]; FN1 (IntAct/BioGRID) [PMID 19738201].
MCM2 interacts with FN3KRP (BioGRID) [PMID 25963833]; FOXC1 (BioGRID) [PMID 34551306]; FSCN1 (BioGRID) [PMID 25963833]; FUBP1 (BioGRID) [PMID 25963833]; FUBP3 (BioGRID) [PMID 25963833]; FUS (BioGRID) [PMID 25963833]; G3BP1 (BioGRID) [PMID 25963833, 35831314]; G6PD (BioGRID) [PMID 25963833]; GANAB (BioGRID) [PMID 25963833]; GAPDH (BioGRID) [PMID 25963833]; GAPVD1 (IntAct/BioGRID) [PMID 27173435]; GART (BioGRID) [PMID 25963833]; GATAD2A (IntAct) [PMID 16415179]; GATAD2B (IntAct) [PMID 16415179]; GCN1 (BioGRID) [PMID 25963833]; GDA (BioGRID) [PMID 25963833]; GDI2 (BioGRID) [PMID 25963833]; GFPT1 (BioGRID) [PMID 25963833]; GGH (BioGRID) [PMID 25963833]; GIGYF2 (BioGRID) [PMID 25963833]; GINS1 (IntAct) [PMID 32769987]; GINS3 (IntAct/DIP/BioGRID) [PMID 19805216, 26186194, 33961781]; GINS4 (BioGRID) [PMID 22374673, 27592030, 30392930, 33961781, 34195792]; GJA3 (BioGRID) [PMID 25963833]; GLRX (BioGRID) [PMID 25963833].
MCM2 interacts with GLS (BioGRID) [PMID 25963833]; GLUD1 (BioGRID) [PMID 25963833]; GLUD2 (BioGRID) [PMID 25963833]; GLUL (BioGRID) [PMID 25963833]; GMPS (BioGRID) [PMID 25963833]; GNB5 (IntAct/BioGRID/HPRD) [PMID 16169070]; GNPNAT1 (BioGRID) [PMID 25963833]; GRB2 (BioGRID) [PMID 25963833]; GSDMA (BioGRID) [PMID 25963833]; GSR (BioGRID) [PMID 25963833]; GSTP1 (BioGRID) [PMID 25963833]; GTF2B (HPRD) [PMID 12392551]; GTF2H1 (HPRD) [PMID 12392551]; GTF3C2 (IntAct/BioGRID) [PMID 27173435]; GTF3C4 (IntAct/BioGRID) [PMID 27173435]; H1-0 (BioGRID) [PMID 35271311]; H1-1 (BioGRID) [PMID 25963833, 35831314]; H1-2 (BioGRID) [PMID 25963833]; H1-4 (BioGRID) [PMID 25963833]; H1-6 (BioGRID) [PMID 25963833]; H2AC1 (BioGRID) [PMID 25963833]; H2AC11 (BioGRID) [PMID 25963833, 33961781]; H2AC12 (BioGRID) [PMID 25963833]; H2AC13 (BioGRID) [PMID 25963833, 33961781]; H2AC14 (BioGRID) [PMID 25963833].
MCM2 interacts with H2AC15 (BioGRID) [PMID 25963833, 33961781]; H2AC16 (BioGRID) [PMID 25963833, 33961781]; H2AC17 (BioGRID) [PMID 25963833, 33961781]; H2AC18 (BioGRID) [PMID 25963833, 33961781]; H2AC19 (BioGRID) [PMID 25963833, 33961781]; H2AC20 (BioGRID) [PMID 25963833, 33961781]; H2AC21 (BioGRID) [PMID 25963833]; H2AC25 (BioGRID) [PMID 25963833]; H2AC4 (BioGRID) [PMID 25963833, 27248496, 30104407, 33961781]; H2AC6 (BioGRID) [PMID 25963833]; H2AC7 (BioGRID) [PMID 25963833]; H2AC8 (BioGRID) [PMID 25963833, 27248496, 30104407, 33961781]; H2AJ (BioGRID) [PMID 25963833]; H2AX (IntAct/BioGRID) [PMID 25963833, 28514442, 33961781]; H2AZ1 (BioGRID) [PMID 25963833]; H2AZ2 (BioGRID) [PMID 25963833]; H2BC1 (IntAct/BioGRID) [PMID 25963833, 26186194, 28514442, 33961781]; H2BC10 (BioGRID) [PMID 25963833, 33961781]; H2BC11 (BioGRID) [PMID 25963833]; H2BC12 (BioGRID) [PMID 25963833]; H2BC12L (BioGRID) [PMID 25963833]; H2BC13 (BioGRID) [PMID 25963833]; H2BC14 (BioGRID) [PMID 25963833]; H2BC15 (BioGRID) [PMID 25963833]; H2BC17 (BioGRID) [PMID 25963833].
MCM2 interacts with H2BC18 (BioGRID) [PMID 25963833]; H2BC21 (BioGRID) [PMID 25963833, 35271311]; H2BC26 (BioGRID) [PMID 25963833, 33961781]; H2BC3 (BioGRID) [PMID 25963833, 27248496, 30104407]; H2BC4 (BioGRID) [PMID 25963833, 33961781]; H2BC5 (BioGRID) [PMID 25963833]; H2BC6 (BioGRID) [PMID 25963833, 33961781]; H2BC7 (BioGRID) [PMID 25963833, 33961781]; H2BC8 (BioGRID) [PMID 25963833, 33961781]; H2BC9 (BioGRID) [PMID 25963833]; H3-3A (IntAct/DIP/BioGRID) [PMID 25963833, 26167883, 33961781]; H3-3B (IntAct/DIP/BioGRID) [PMID 25963833, 26167883, 33961781]; H3-4 (BioGRID/HPRD) [PMID 8798650, 25963833]; H3-7 (BioGRID) [PMID 25963833]; H3C1 (IntAct/DIP/BioGRID) [PMID 25963833, 26167883, 26527279, 28514442, 33961781]; H3C10 (IntAct/DIP/BioGRID) [PMID 25963833, 26167883, 26527279, 28514442, 33961781]; H3C11 (IntAct/DIP/BioGRID) [PMID 25963833, 26167883, 26527279, 28514442, 33961781]; H3C12 (IntAct/DIP/BioGRID) [PMID 25963833, 26167883, 26527279, 28514442, 33961781]; H3C13 (IntAct/DIP/BioGRID) [PMID 25963833, 26167883, 35831314]; H3C14 (IntAct/DIP/BioGRID) [PMID 25963833, 26167883, 35831314]; H3C15 (IntAct/DIP/BioGRID) [PMID 25963833, 26167883, 35831314]; H3C2 (IntAct/DIP/BioGRID) [PMID 25963833, 26167883, 26527279, 28514442, 33961781]; H3C3 (IntAct/DIP/BioGRID) [PMID 25963833, 26167883, 26527279, 28514442, 33961781]; H3C4 (IntAct/DIP/BioGRID) [PMID 25963833, 26167883, 26527279, 28514442, 33961781]; H3C6 (IntAct/DIP/BioGRID) [PMID 25963833, 26167883, 26527279, 28514442, 33961781].
MCM2 interacts with H3C7 (IntAct/DIP/BioGRID) [PMID 25963833, 26167883, 26527279, 28514442, 33961781]; H3C8 (IntAct/DIP/BioGRID) [PMID 25963833, 26167883, 26527279, 28514442, 33961781]; H4C1 (IntAct/DIP/BioGRID) [PMID 19862764, 25963833, 26167883, 27248496, 28514442, 33961781]; H4C11 (IntAct/DIP/BioGRID) [PMID 19862764, 25963833, 26167883, 27248496, 28514442, 33961781]; H4C12 (IntAct/DIP/BioGRID) [PMID 19862764, 25963833, 26167883, 27248496, 28514442, 33961781]; H4C13 (IntAct/DIP/BioGRID) [PMID 19862764, 25963833, 26167883, 27248496, 28514442, 33961781]; H4C14 (IntAct/DIP/BioGRID) [PMID 19862764, 25963833, 26167883, 27248496, 28514442, 33961781]; H4C15 (IntAct/DIP/BioGRID) [PMID 19862764, 25963833, 26167883, 27248496, 28514442, 33961781]; H4C16 (IntAct/DIP/BioGRID) [PMID 19862764, 25963833, 26167883, 27248496, 28514442, 33961781]; H4C2 (IntAct/DIP/BioGRID) [PMID 19862764, 25963833, 26167883, 27248496, 28514442, 33961781]; H4C3 (IntAct/DIP/BioGRID) [PMID 19862764, 25963833, 26167883, 27248496, 28514442, 33961781]; H4C4 (IntAct/DIP/BioGRID) [PMID 19862764, 25963833, 26167883, 27248496, 28514442, 33961781]; H4C5 (IntAct/DIP/BioGRID) [PMID 19862764, 25963833, 26167883, 27248496, 28514442, 33961781]; H4C6 (IntAct/DIP/BioGRID) [PMID 19862764, 25963833, 26167883, 27248496, 28514442, 33961781]; H4C8 (IntAct/DIP/BioGRID) [PMID 19862764, 25963833, 26167883, 27248496, 28514442, 33961781]; H4C9 (IntAct/DIP/BioGRID) [PMID 19862764, 25963833, 26167883, 27248496, 28514442, 33961781]; HADHA (BioGRID) [PMID 25963833]; HADHB (BioGRID) [PMID 25963833]; HAL (BioGRID) [PMID 25963833]; HARS1 (BioGRID) [PMID 25963833]; HAS1 (BioGRID) [PMID 25963833]; HBB (BioGRID) [PMID 25963833]; HBD (BioGRID) [PMID 25963833]; HBG1 (BioGRID) [PMID 25963833]; HBG2 (BioGRID) [PMID 25963833].
MCM2 interacts with HDAC10 (BioGRID) [PMID 25963833]; HDAC5 (BioGRID) [PMID 21081666]; HDAC6 (BioGRID) [PMID 25963833]; HEATR1 (BioGRID) [PMID 25963833]; HEXIM1 (BioGRID) [PMID 29845934]; HIRA (BioGRID) [PMID 24981860]; HIRIP3 (IntAct/BioGRID) [PMID 24981860]; HJURP (IntAct/DIP) [PMID 26167883]; HMCN1 (BioGRID) [PMID 25963833]; HMGA1 (BioGRID) [PMID 35271311]; HMGN5 (BioGRID) [PMID 35271311]; HNRNPA1 (BioGRID) [PMID 25963833]; HNRNPA1L2 (BioGRID) [PMID 25963833]; HNRNPA2B1 (BioGRID) [PMID 25963833]; HNRNPA3 (BioGRID) [PMID 25963833]; HNRNPAB (BioGRID) [PMID 25963833]; HNRNPC (BioGRID) [PMID 25963833]; HNRNPD (BioGRID) [PMID 25963833]; HNRNPF (BioGRID) [PMID 25963833]; HNRNPH1 (BioGRID) [PMID 25963833]; HNRNPH2 (BioGRID) [PMID 25963833]; HNRNPK (BioGRID) [PMID 25963833]; HNRNPL (BioGRID) [PMID 25963833]; HNRNPM (BioGRID) [PMID 25963833]; HNRNPR (IntAct/BioGRID) [PMID 20808282, 25963833].
MCM2 interacts with HNRNPU (BioGRID) [PMID 25963833, 35831314]; HNRNPUL1 (BioGRID) [PMID 25963833]; HOXA3 (BioGRID) [PMID 25963833]; HPRT1 (BioGRID) [PMID 25963833]; HRNR (BioGRID) [PMID 25963833]; HSD17B10 (IntAct/BioGRID) [PMID 25963833, 29128334]; HSF1 (IntAct/BioGRID) [PMID 27173435]; HSP90AA1 (BioGRID) [PMID 25963833]; HSP90AB1 (BioGRID) [PMID 22863883, 25963833]; HSP90AB2P (BioGRID) [PMID 25963833]; HSP90B1 (BioGRID) [PMID 25963833]; HSPA1A (IntAct/BioGRID) [PMID 20808282, 25963833]; HSPA1B (IntAct/BioGRID) [PMID 20808282, 25963833]; HSPA1L (BioGRID) [PMID 25963833]; HSPA2 (BioGRID) [PMID 25963833]; HSPA5 (BioGRID) [PMID 25963833]; HSPA6 (BioGRID) [PMID 25963833]; HSPA7 (BioGRID) [PMID 25963833]; HSPA8 (BioGRID) [PMID 25963833]; HSPA9 (BioGRID) [PMID 25963833]; HSPB1 (BioGRID) [PMID 25963833]; HSPD1 (BioGRID) [PMID 25963833]; HSPG2 (BioGRID) [PMID 25963833]; HSPH1 (BioGRID) [PMID 25963833]; HUWE1 (BioGRID) [PMID 25147182].
MCM2 interacts with HYOU1 (BioGRID) [PMID 22863883]; IAH1 (BioGRID) [PMID 25963833]; IGF2BP2 (BioGRID) [PMID 25963833]; IKBKE (IntAct) [PMID 17353931]; IL2RB (BioGRID) [PMID 25963833]; IL36G (BioGRID) [PMID 25963833]; ILF2 (IntAct/BioGRID) [PMID 20808282, 25963833]; ILF3 (IntAct/BioGRID) [PMID 20808282, 25963833]; IMP4 (BioGRID) [PMID 25963833]; IMPDH2 (BioGRID) [PMID 25963833]; ING5 (BioGRID) [PMID 16387653]; IPO7 (BioGRID) [PMID 25963833]; IQGAP1 (BioGRID) [PMID 25963833]; ISOC2 (BioGRID) [PMID 25963833]; ITGA4 (BioGRID) [PMID 22623428]; ITSN1 (BioGRID) [PMID 32203420]; IVNS1ABP (IntAct/BioGRID) [PMID 27173435]; JUN (IntAct) [PMID 25609649]; JUP (BioGRID) [PMID 25963833]; KARS1 (BioGRID) [PMID 25963833]; KAT2B (IntAct) [PMID 16322561, 16415179]; KAT7 (BioGRID/HPRD) [PMID 11278932, 16428461]; KDELR1 (BioGRID) [PMID 25963833]; KDELR2 (BioGRID) [PMID 25963833]; KDELR3 (BioGRID) [PMID 25963833].
MCM2 interacts with KDF1 (BioGRID) [PMID 32239614]; KDM4A (IntAct) [PMID 23871696]; KEAP1 (BioGRID) [PMID 27621311]; KHSRP (BioGRID) [PMID 25963833]; KIF14 (BioGRID) [PMID 25963833, 31586073]; KPNA1 (BioGRID) [PMID 25963833]; KPNA2 (BioGRID) [PMID 25963833, 35831314]; KPNA5 (BioGRID) [PMID 25963833]; KPNA6 (BioGRID) [PMID 25963833]; KPNB1 (BioGRID) [PMID 25963833]; KRBA2 (BioGRID) [PMID 25963833]; KRT18 (BioGRID) [PMID 25963833]; KRT2 (BioGRID) [PMID 25963833]; KRT32 (BioGRID) [PMID 25963833]; KRT5 (BioGRID) [PMID 25963833]; KRT6B (BioGRID) [PMID 25963833]; KRTAP11-1 (BioGRID) [PMID 25963833]; KRTAP3-2 (BioGRID) [PMID 25963833]; KRTAP3-3 (BioGRID) [PMID 25963833]; KRTAP9-1 (BioGRID) [PMID 25963833]; KRTAP9-2 (BioGRID) [PMID 25963833]; KRTAP9-3 (BioGRID) [PMID 25963833]; KRTAP9-4 (BioGRID) [PMID 25963833]; KRTAP9-7 (BioGRID) [PMID 25963833]; KRTAP9-8 (BioGRID) [PMID 25963833].
MCM2 interacts with KRTAP9-9 (BioGRID) [PMID 25963833]; KSR2 (IntAct/BioGRID) [PMID 32707033]; L3MBTL1 (IntAct/DIP/BioGRID) [PMID 21149733, 28514442, 33961781]; LANCL1 (BioGRID) [PMID 25963833]; LANCL2 (BioGRID) [PMID 25963833]; LDHA (BioGRID) [PMID 25963833]; LDHB (BioGRID) [PMID 25963833]; LGALS1 (BioGRID) [PMID 25963833]; LGALS3BP (BioGRID) [PMID 25963833]; LGALS7 (BioGRID) [PMID 25963833]; LGALS7B (BioGRID) [PMID 25963833]; LMNA (BioGRID) [PMID 25963833, 35831314]; LMNB1 (BioGRID) [PMID 25963833, 35831314]; LRPPRC (BioGRID) [PMID 25963833]; LRRC59 (BioGRID) [PMID 25963833]; LRRK2 (IntAct) [PMID 31046837]; LYPLA2 (BioGRID) [PMID 25963833]; LYZ (BioGRID) [PMID 25963833]; MACF1 (BioGRID) [PMID 25963833]; MACROH2A2 (IntAct/BioGRID) [PMID 28514442, 33961781]; MAGED2 (BioGRID) [PMID 25963833]; MAGOH (BioGRID) [PMID 25963833]; MAGOHB (BioGRID) [PMID 25963833]; MAIP1 (BioGRID) [PMID 25963833]; MAP3K1 (BioGRID) [PMID 25963833].